Organism: Sus scrofa
Source: Gene Ontology annotations
Aspect: molecular function
Evidence codes: IEA electronic annotation

Genes annotated directly (1):
- MBTD1 (mbt domain containing 1): enables, IEA

GO term: NuA4 histone acetyltransferase complex binding
Binding to a NuA4 histone acetyltransferase complex.
Identifier: GO:0062060
Parent terms: is a protein-containing complex binding
